Disease: Adult Craniopharyngioma
Species: Homo sapiens
Database: DisGeNET, all sources
UMLS: C0278875
Class: Neoplastic Process

Score 0.3 or more (2):
- BRAF (B-Raf proto-oncogene, serine/threonine kinase)
- CTNNB1 (catenin beta 1)

Score below 0.1, mostly text-mined (36):
- GH1 (growth hormone 1)
- IL6 (interleukin 6)
- PROP1 (PROP paired-like homeobox 1)
- VEGFA (vascular endothelial growth factor A)
- POSTN (periostin)
- ACP1 (acid phosphatase 1)
- ALB (albumin)
- CLDN7 (claudin 7)
- GHR (growth hormone receptor)
- HIF1A (hypoxia inducible factor 1 subunit alpha)
- HSD11B1 (hydroxysteroid 11-beta dehydrogenase 1)
- IDH1 (isocitrate dehydrogenase (NADP(+)) 1)
- KDR (kinase insert domain receptor)
- EPCAM (epithelial cell adhesion molecule)
- MC4R (melanocortin 4 receptor)
- PGR (progesterone receptor)
- POMC (proopiomelanocortin)
- POU1F1 (POU class 1 homeobox 1)
- MAP2K7 (mitogen-activated protein kinase kinase 7)
- PTCH1 (patched 1)
- SHH (sonic hedgehog signaling molecule)
- SMO (smoothened, frizzled class receptor)
- SOX9 (SRY-box transcription factor 9)
- SRY (sex determining region Y)
- CLDN1 (claudin 1)
- PART1 (prostate androgen-regulated transcript 1)
- CD274 (CD274 molecule)
- GDE1 (glycerophosphodiester phosphodiesterase 1)
- CD276 (CD276 molecule)
- LYPD4 (LY6/PLAUR domain containing 4)
- MIR141 (microRNA 141)
- MIR150 (microRNA 150)
- MIR15A (microRNA 15a)
- MIR21 (microRNA 21)
- MIR23A (microRNA 23a)
- MIR24-2 (microRNA 24-2)
